# ticlopidine

Organism: Homo sapiens
Source: DSigDB
Evidence: ChEMBL activity

Targets (5):
- CYP3A4 (cytochrome P450 family 3 subfamily A member 4)
- CYP2D6 (cytochrome P450 family 2 subfamily D member 6 (gene/pseudogene)): AC50 398.11 nM; Potency 398.1 nM
- CYP2C19 (cytochrome P450 family 2 subfamily C member 19): AC50 39.81 nM; Potency 39.8 nM
- CYP1A2 (cytochrome P450 family 1 subfamily A member 2): AC50 501.19 nM
- CYP2C9 (cytochrome P450 family 2 subfamily C member 9)
